GO term: nuclear RNA surveillance
Species: Bos taurus
Database: Gene Ontology annotations
Description: A process that identifies and degrades defective or aberrant RNAs within the nucleus.
Identifier: GO:0071027
Synonyms: nuclear aberrant RNA catabolic process; nuclear RNA quality control
Parent terms: is a RNA surveillance
Child terms with annotated genes: nuclear mRNA surveillance (12); nuclear polyadenylation-dependent rRNA catabolic process (6); nuclear polyadenylation-dependent snoRNA catabolic process (1); nuclear polyadenylation-dependent snRNA catabolic process (1); TRAMP-dependent tRNA surveillance pathway (5); nuclear polyadenylation-dependent CUT catabolic process (1); RNA polymerase II transcription initiation surveillance (13)
Aspect: biological process
Evidence codes: IEA electronic annotation

Genes annotated directly (2):
- WDR82 (WD repeat domain 82): involved in, IEA
- ZC3H4 (zinc finger CCCH-type containing 4): involved in, IEA

Further genes annotated to more specific terms (27):
- ARMC5 (armadillo repeat containing 5)
- DIS3 (DIS3 homolog, exosome endoribonuclease and 3'-5' exoribonuclease)
- DXO (decapping exoribonuclease)
- EXOSC10 (exosome component 10)
- EXOSC2 (exosome component 2)
- EXOSC3 (exosome component 3)
- EXOSC4 (exosome component 4)
- EXOSC5 (exosome component 5)
- EXOSC8 (exosome component 8)
- EXOSC9 (exosome component 9)
- HNRNPM (heterogeneous nuclear ribonucleoprotein M)
- INTS1 (integrator complex subunit 1)
- INTS11 (integrator complex subunit 11)
- INTS12 (integrator complex subunit 12)
- INTS13 (integrator complex subunit 13)
- INTS14 (integrator complex subunit 14)
- INTS15 (integrator complex subunit 15)
- INTS3 (integrator complex subunit 3)
- INTS4 (integrator complex subunit 4)
- INTS6 (integrator complex subunit 6)
- INTS7 (integrator complex subunit 7)
- INTS9 (integrator complex subunit 9)
- MAGOH (mago homolog, exon junction complex subunit)
- MAGOHB (mago homolog B, exon junction complex subunit)
- PABPC1L (poly(A) binding protein cytoplasmic 1 like)
- PPP2CA (protein phosphatase 2 catalytic subunit alpha)
- ZCCHC7 (zinc finger CCHC-type containing 7)
